Organism: Caenorhabditis elegans
Source: Gene Ontology annotations
Aspect: molecular function
Evidence codes: IBA biological aspect of ancestor; IEA electronic annotation

Genes annotated directly (3):
- C24G6.8: enables, IEA; IBA
- mrpl-58 (Large ribosomal subunit protein mL62): enables, IEA; IBA
- Y94H6A.12: enables, IEA

GO term: peptidyl-tRNA hydrolase activity
Catalysis of the reaction: an N-acyl-L-alpha-aminoacyl-tRNA + H2O = an N-acyl-L-amino acid + a tRNA + H+.
Identifier: GO:0004045
Synonyms: aminoacyl-tRNA hydrolase reaction
Parent terms: is a carboxylic ester hydrolase activity; is a catalytic activity, acting on a tRNA
